Organism: Macaca mulatta
Source: Gene Ontology annotations
Aspect: molecular function
Evidence codes: IEA electronic annotation

Genes annotated directly (1):
- TKFC (triokinase and FMN cyclase): enables, IEA

GO term: FAD-AMP lyase (cyclizing) activity
Catalysis of the reaction: FAD = AMP + H+ + riboflavin cyclic-4',5'-phosphate.
Identifier: GO:0034012
Parent terms: is a cyclase activity; is a phosphorus-oxygen lyase activity
